microRNA set: importin-alpha family protein binding (GO:0061676)
Species: Homo sapiens
Database: miEAA, GO Annotations indirect mature

microRNAs (215):
hsa-let-7a-5p, hsa-let-7b-5p, hsa-let-7c-5p, hsa-miR-100-5p, hsa-miR-103a-3p, hsa-miR-106a-3p, hsa-miR-106a-5p, hsa-miR-106b-5p, hsa-miR-107, hsa-miR-1178-5p, hsa-miR-1182, hsa-miR-1227-3p, hsa-miR-124-3p, hsa-miR-1258, hsa-miR-1273h-5p, hsa-miR-1275, hsa-miR-129-5p, hsa-miR-1302, hsa-miR-1306-5p, hsa-miR-130a-3p, hsa-miR-130b-3p, hsa-miR-132-3p, hsa-miR-1321, hsa-miR-1343-3p, hsa-miR-1343-5p,
hsa-miR-141-3p, hsa-miR-145-3p, hsa-miR-148a-5p, hsa-miR-149-3p, hsa-miR-149-5p, hsa-miR-150-5p, hsa-miR-15a-5p, hsa-miR-15b-5p, hsa-miR-16-2-3p, hsa-miR-16-5p, hsa-miR-17-5p, hsa-miR-184, hsa-miR-186-3p, hsa-miR-1915-3p, hsa-miR-192-5p, hsa-miR-193b-3p, hsa-miR-195-3p, hsa-miR-195-5p, hsa-miR-1976, hsa-miR-20a-5p, hsa-miR-20b-5p, hsa-miR-21-5p, hsa-miR-2116-3p, hsa-miR-212-3p, hsa-miR-215-5p,
hsa-miR-221-3p, hsa-miR-23b-3p, hsa-miR-25-3p, hsa-miR-26a-5p, hsa-miR-26b-5p, hsa-miR-301a-3p, hsa-miR-301b-3p, hsa-miR-302a-3p, hsa-miR-302b-3p, hsa-miR-302c-3p, hsa-miR-302d-3p, hsa-miR-302e, hsa-miR-3065-3p, hsa-miR-3074-3p, hsa-miR-30b-3p, hsa-miR-30c-1-3p, hsa-miR-30c-2-3p, hsa-miR-3121-5p, hsa-miR-3122, hsa-miR-3135a, hsa-miR-3152-3p, hsa-miR-335-5p, hsa-miR-3609, hsa-miR-3614-5p, hsa-miR-3622a-5p,
hsa-miR-3666, hsa-miR-3675-5p, hsa-miR-3680-3p, hsa-miR-3689a-3p, hsa-miR-3689b-3p, hsa-miR-3689c, hsa-miR-3689d, hsa-miR-372-3p, hsa-miR-373-3p, hsa-miR-375-3p, hsa-miR-377-5p, hsa-miR-383-3p, hsa-miR-3909, hsa-miR-3913-5p, hsa-miR-412-3p, hsa-miR-424-5p, hsa-miR-4269, hsa-miR-4279, hsa-miR-4295, hsa-miR-4298, hsa-miR-4310, hsa-miR-4318, hsa-miR-4325, hsa-miR-4438, hsa-miR-4477a,
hsa-miR-450a-1-3p, hsa-miR-450b-3p, hsa-miR-450b-5p, hsa-miR-451b, hsa-miR-4525, hsa-miR-454-3p, hsa-miR-455-3p, hsa-miR-4665-5p, hsa-miR-4693-5p, hsa-miR-4699-5p, hsa-miR-4715-3p, hsa-miR-4722-3p, hsa-miR-4723-5p, hsa-miR-4726-3p, hsa-miR-4728-5p, hsa-miR-4729, hsa-miR-4731-5p, hsa-miR-4739, hsa-miR-4740-3p, hsa-miR-4756-5p, hsa-miR-4761-5p, hsa-miR-4772-3p, hsa-miR-4774-5p, hsa-miR-4777-3p, hsa-miR-4786-5p,
hsa-miR-4804-5p, hsa-miR-483-3p, hsa-miR-490-3p, hsa-miR-494-3p, hsa-miR-497-5p, hsa-miR-498-5p, hsa-miR-5010-5p, hsa-miR-505-3p, hsa-miR-507, hsa-miR-5089-5p, hsa-miR-510-3p, hsa-miR-512-3p, hsa-miR-519a-3p, hsa-miR-519b-3p, hsa-miR-519c-3p, hsa-miR-519d-3p, hsa-miR-520a-3p, hsa-miR-520b-3p, hsa-miR-520c-3p, hsa-miR-520d-3p, hsa-miR-520e-3p, hsa-miR-526b-3p, hsa-miR-548ah-5p, hsa-miR-548aj-5p, hsa-miR-548az-5p,
hsa-miR-548f-5p, hsa-miR-548g-5p, hsa-miR-548p, hsa-miR-548t-5p, hsa-miR-548x-5p, hsa-miR-557, hsa-miR-5584-3p, hsa-miR-5589-5p, hsa-miR-5681b, hsa-miR-5698, hsa-miR-590-5p, hsa-miR-599, hsa-miR-6081, hsa-miR-6086, hsa-miR-6134, hsa-miR-615-3p, hsa-miR-619-5p, hsa-miR-625-5p, hsa-miR-649, hsa-miR-6499-3p, hsa-miR-6504-3p, hsa-miR-6506-5p, hsa-miR-6513-5p, hsa-miR-6516-5p, hsa-miR-655-5p,
hsa-miR-665, hsa-miR-6715b-5p, hsa-miR-6727-3p, hsa-miR-6728-5p, hsa-miR-6747-3p, hsa-miR-675-5p, hsa-miR-6764-5p, hsa-miR-6767-3p, hsa-miR-6778-3p, hsa-miR-6779-5p, hsa-miR-6780a-5p, hsa-miR-6783-3p, hsa-miR-6785-5p, hsa-miR-6788-5p, hsa-miR-6799-5p, hsa-miR-6802-5p, hsa-miR-6815-5p, hsa-miR-6838-5p, hsa-miR-6840-3p, hsa-miR-6851-5p, hsa-miR-6852-3p, hsa-miR-6865-5p, hsa-miR-6870-5p, hsa-miR-6871-3p, hsa-miR-6883-5p,
hsa-miR-6890-5p, hsa-miR-7106-5p, hsa-miR-7111-5p, hsa-miR-7151-3p, hsa-miR-7157-5p, hsa-miR-744-5p, hsa-miR-769-3p, hsa-miR-7977, hsa-miR-8071, hsa-miR-887-5p, hsa-miR-892a, hsa-miR-93-3p, hsa-miR-93-5p, hsa-miR-939-5p, hsa-miR-99a-5p
